Organism: Homo sapiens
Source: Harmonizome dataset DisGeNET Gene-Disease Associations
Set type: disease
Association: gene-disease associations curated from genetic association studies
Measurement: genetic association by data aggregation from genome-wide association and other genetic association studies

Genes (71):
ADA, ANXA5, BTG3, BTK, C5AR1, CASP10, CD274, CD47, CD55, CD59, CIITA, CR1, CRP, CTLA4, EPO, FAS, FASLG, FCGR3A, FCGR3B, FOXP3, GLS, HMOX1, HP, IGH, IL10,
IL17A, IL2RA, IL2RB, IL6, KRT20, LEP, LOC102723407, LOC102724971, LRBA, LTA, MBL2, MRGPRF, MS4A1, NBN, NLRP1, NR0B2, PNP, PRKCD, PTPN6, RAG1, RAG2, RASA1, RASGRP1, RBFOX2, RFX5,
RFXANK, RFXAP, RHD, RNF112, SIRPA, SLC14A1, SLC4A1, SMN1, SMN2, SOD1, STAT1, STAT3, STIM1, SYK, TGFB1, TLR9, TNF, TPP2, TSLP, TTC7A, ZAP70

Gene list: Autoimmune Anaemia
Link: https://www.disgenet.org/browser/0/1/0/C0002880
